# GClnc1 (superoxide dismutase 2)

Organism: Homo sapiens
Source: LncTarD

Negatively regulated targets (1):
- CDKN1A (cyclin dependent kinase inhibitor 1A): Osteosarcoma, tumorigenesis(+);p53 signaling pathway(-); PMID 30454890

Targets, other relation (1):
- TP53 (tumor protein p53): Retinoblastoma, interact with protein, tumorigenesis(+);p54 signaling pathway(-); PMID 30454890
